# arterial thrombosis

Organism: Homo sapiens
Source: Harmonizome dataset HPO Gene-Disease Associations
Set type: phenotype
Association: gene-phenotype associations by mapping disease genes to disease phenotypes
Measurement: association by data aggregation

The formation of a blood clot inside an artery. (Human Phenotype Ontology, HP_0004420)

Genes (22):
- AKT1 (AKT serine/threonine kinase 1)
- C4A (complement C4A (Chido/Rodgers blood group))
- CALR (calreticulin)
- CBS (cystathionine beta-synthase)
- HLA-B (major histocompatibility complex, class I, B)
- IL10 (interleukin 10)
- IL12RB2 (interleukin 12 receptor subunit beta 2)
- IL23R (interleukin 23 receptor)
- JAK2 (Janus kinase 2)
- MEFV (MEFV innate immunity regulator, pyrin)
- MPL (MPL proto-oncogene, thrombopoietin receptor)
- MYH7 (myosin heavy chain 7)
- NOD2 (nucleotide binding oligomerization domain containing 2)
- PROS1 (protein S)
- PTEN (phosphatase and tensin homolog)
- PTPN22 (protein tyrosine phosphatase non-receptor type 22)
- SH2B3 (SH2B adaptor protein 3)
- STAT4 (signal transducer and activator of transcription 4)
- TET2 (tet methylcytosine dioxygenase 2)
- THPO (thrombopoietin)
- TLR4 (toll like receptor 4)
- TP53 (tumor protein p53)

Link: http://compbio.charite.de/hpoweb/showterm?id=HP:0004420
